Organism: Homo sapiens
Source: Harmonizome dataset GO Biological Process Annotations 2023
Set type: biological process
Association: gene-biological process associations from curated gene annotations
Measurement: association by literature curation

Genes (14):
CCL19 CIMAP3 ERMN FAM110C MACF1 MFSD2A MOV10 MYO9A NTNG1 NTNG2 PROM2 SEMA4D SPRY2 TREM2

Gene list: regulation of cell projection organization
Any process that modulates the frequency, rate or extent of a process involved in the formation, arrangement of constituent parts, or disassembly of cell projections. (Gene Ontology, GO_0031344)
Link: http://amigo.geneontology.org/amigo/term/GO_0031344
